Organism: Homo sapiens
Source: Enrichr library BioPlex 2017
Set type: proteins that physically interact with the named protein or belong to its complex
Resource: http://bioplex.hms.harvard.edu/

Genes (27):
AAR2, BSG, CD2BP2, EAPP, EFTUD2, GCFC2, IK, LSM5, PAXBP1, PRMT6, PRPF3, PRPF4, PRPF6, PRPF8, RSRC1, SART1, SLC35G2, SNRNP200, SNRNP40, SNRPD1, SNRPD2, SNRPE, SNRPF, SNRPG, SNRPN,
TFIP11, TXNL4A

Gene set: DDX23
